ENMD-981693
Homo sapiens, Harmonizome dataset DGIdb Drug Targets 2026

Link: https://dgidb.org/results?searchType=drug&searchTerms=ENMD-981693
Set type: drug
Association: protein-drug associations by data aggregation and curation
Measurement: association by data aggregation

Genes (19):
- SRMS (src-related kinase lacking C-terminal regulatory tyrosine and N-terminal myristylation sites)
- FGR (FGR proto-oncogene, Src family tyrosine kinase)
- HCK (HCK proto-oncogene, Src family tyrosine kinase)
- FRK (fyn related Src family tyrosine kinase)
- FYN (FYN proto-oncogene, Src family tyrosine kinase)
- BLK (BLK proto-oncogene, Src family tyrosine kinase)
- LYN (LYN proto-oncogene, Src family tyrosine kinase)
- FGFR4 (fibroblast growth factor receptor 4)
- SRC (SRC proto-oncogene, non-receptor tyrosine kinase)
- LCK (LCK proto-oncogene, Src family tyrosine kinase)
- PDGFRA (platelet derived growth factor receptor alpha)
- AURKA (aurora kinase A)
- FGFR2 (fibroblast growth factor receptor 2)
- FGFR3 (fibroblast growth factor receptor 3)
- PDGFRB (platelet derived growth factor receptor beta)
- FGFR1 (fibroblast growth factor receptor 1)
- KDR (kinase insert domain receptor)
- YES1 (YES proto-oncogene 1, Src family tyrosine kinase)
- FLT3 (fms related receptor tyrosine kinase 3)
